Organism: Homo sapiens
Source: Harmonizome dataset GO Cellular Component Annotations
Set type: cellular component
Association: gene-cellular component associations from curated gene annotations
Measurement: association by literature curation

Genes (9):
- ASPH (aspartate beta-hydroxylase)
- KPNB1 (karyopherin subunit beta 1)
- LNPK (lunapark, ER junction formation factor)
- PARP16 (poly(ADP-ribose) polymerase family member 16)
- RAB10 (RAB10, member RAS oncogene family)
- RAB18 (RAB18, member RAS oncogene family)
- RAB3GAP1 (RAB3 GTPase activating protein catalytic subunit 1)
- STIM1 (stromal interaction molecule 1)
- ZFYVE27 (zinc finger FYVE-type containing 27)

Set: endoplasmic reticulum tubular network
An endoplasmic reticulum part that comprises the membranes with high curvature in cross-section. (Gene Ontology, GO_0071782)
Link: http://amigo.geneontology.org/amigo/term/GO:0071782
